Disease: congenital nongoitrous hypothyroidism 4
Species: Homo sapiens
Database: Alliance of Genome Resources disease annotations
Description: A congenital hypothyroidism characterized by a permanent thyroid deficiency present at birth and resulting from deficiency in TSH synthesis that has material basis in homozygous mutation in the TSHB gene on chromosome 1p13.
Identifier: DOID:0070123
Synonyms: CHNG4; deficiency of thyroid-stimulating hormone; ISOLATED THYROID-STIMULATING HORMONE DEFICIENCY; isolated thyrotropin deficiency; pituitary cretinism; TSHB-RELATED CONDITION
Parent terms: is a autosomal recessive disease; is a Congenital Nongoitrous Hypothyroidism
Evidence codes: IAGP association of genotype and phenotype

Associated genes (1):
- TSHB (thyroid stimulating hormone subunit beta): implicated, IAGP
